autoimmune thyroiditis
Rattus norvegicus, Rat Genome Database disease ontology annotations

An autoimmune disease of endocrine system that involves inflammation located in thyroid gland caused by the immune system reacting against its own tissues.

Identifier: DOID:7188
Synonyms: lymphocytic thyroiditis; lymphomatous thyroiditis
Parent terms: is a autoimmune disease of endocrine system; is a thyroiditis
Child terms with annotated genes: Hashimoto Disease (22)
Evidence codes: IEP expression pattern; IMP mutant phenotype; ISO sequence orthology

Genes annotated directly (34):
- Magt1 (magnesium transporter 1): ISO from ClinVar PMID:17576681
- Il4 (interleukin 4): IMP PMID:9892610
- Tlr3 (toll-like receptor 3): ISO PMID:15661832
- Obsl1 (obscurin like cytoskeletal adaptor 1): ISO from ClinVar PMID:25741868
- Gja1 (gap junction protein, alpha 1): IEP PMID:8770903
- Zfat (zinc finger and AT hook domain containing): ISO from CTD; ISO from ClinVar PMID:15294872 | susceptibility, ISO from OMIM
- Ctla4 (cytotoxic T-lymphocyte-associated protein 4): ISO PMID:16352685; ISO from ClinVar PMID:25741868; ISO PMID:9398726 | susceptibility, ISO PMID:14986169
- RT1-Da (RT1 class II, locus Da): ISO PMID:12126634
- Mbl2 (mannose binding lectin 2): susceptibility, ISO PMID:19703233; ISO PMID:22360648
- Myh7 (myosin heavy chain 7): ISO from ClinVar PMID:25741868
- Tshr (thyroid stimulating hormone receptor): ISO from CTD PMID:17952073
- Sorbs1 (sorbin and SH3 domain containing 1): ISO from ClinVar
- RT1-Bb (RT1 class II, locus Bb): ISO PMID:20825955
- Tg (thyroglobulin): ISO from OMIM; ISO from ClinVar PMID:10403171; ISO PMID:14657345; 2 more
- Psmb9 (proteasome 20S subunit beta 9): ISO PMID:12189117
- Il6 (interleukin 6): severity, ISO PMID:19301205
- Tnf (tumor necrosis factor): ISO PMID:17046971
- Tbx21 (T-box transcription factor 21): treatment, IEP PMID:26523790
- Cd4 (Cd4 molecule): treatment, ISO PMID:1680568
- Igsf10 (immunoglobulin superfamily, member 10): ISO from ClinVar PMID:28492532
- Ptpn22 (protein tyrosine phosphatase, non-receptor type 22): ISO PMID:22374238
- RT1-Ba (RT1 class II, locus Ba): susceptibility, ISO PMID:12948297
- Ifng (interferon gamma): IEP PMID:10560963
- Lrp2 (LDL receptor related protein 2): ISO PMID:10404822
- Vdr (vitamin D receptor): ISO from ClinVar PMID:25741868
- RT1-Db1 (RT1 class II, locus Db1): ISO PMID:12126634; ISO PMID:20825955; ISO PMID:21683551
- Il17a (interleukin 17A): ISO PMID:17046971
- Chd5 (chromodomain helicase DNA binding protein 5): ISO from ClinVar
- Gata3 (GATA binding protein 3): treatment, IEP PMID:26523790
- Gjb1 (gap junction protein, beta 1): IEP PMID:8770903
- Col1a2 (collagen type I alpha 2 chain): ISO from ClinVar PMID:10027910
- Gjb2 (gap junction protein, beta 2): IEP PMID:8770903
- Cic (capicua transcriptional repressor): ISO from ClinVar PMID:25741868
- Bank1 (B-cell scaffold protein with ankyrin repeats 1): onset, ISO PMID:24127308

Further genes annotated to more specific terms (10):
Il6r, Cd40, Hspd1, Cd40lg, Fas, Cat, Tnfrsf8, C1s, Icam1, Tnfsf8
